Organism: Xenopus laevis
Source: Alliance of Genome Resources disease annotations
Evidence codes: IEA electronic annotation

Associated genes (2):
- kif1b.S (kinesin family member 1B S homeolog): implicated via orthology, IEA based on KIF1B (Hsa)
- kif1b.L (kinesin family member 1B L homeolog): implicated via orthology, IEA based on KIF1B (Hsa)

Disease: Charcot-Marie-Tooth disease type 2A1
A Charcot-Marie-Tooth disease type 2 that has material basis in heterozygous mutation in the KIF1B gene on chromosome 1p36.
Identifier: DOID:0110154
Synonyms: Charcot-Marie-Tooth disease, axonal, autosomal dominant, type 2A1; Charcot-Marie-Tooth disease, axonal, type 2A1; Charcot-Marie-Tooth disease, neuronal, type 2A1; Charcot-Marie-Tooth neuropathy type 2A1; CMT2A1; hereditary motor and sensory neuropathy IIA1
Parent terms: is a autosomal dominant disease; is a Charcot-Marie-Tooth Disease, Type 2A
